Organism: Homo sapiens
Source: GTRD 20.06 (part 2 of 7)
Method: at least one ChIP-seq meta-cluster of the factor in the promoter, -1000 to +100 bp from the transcription start site

Bound genes, continued:
C1QL2, C1QL4, C1QTNF1, C1QTNF12, C1QTNF2, C1QTNF5, C1QTNF6, C1QTNF7-AS1, C1QTNF8, C1R, C1RL, C1RL-AS1, C1S, C2, C20orf141, C20orf144, C21orf58, C21orf91, C22orf15, C22orf39, C22orf46P, C2CD2, C2CD2L, C2CD3, C2CD4B,
C2CD5, C2orf15, C2orf42, C2orf68, C2orf72, C2orf80, C2orf92, C3, C3orf18, C3orf36, C3orf52, C3orf80, C3orf86P, C4orf33, C4orf36, C4orf46, C5, C5AR1, C5AR2, C5orf15, C5orf24, C5orf52, C5orf58, C5orf63, C6orf120,
C6orf136, C6orf141, C6orf163, C6orf47, C6orf52, C6orf58, C6orf89, C7orf25, C8orf33, C8orf34, C8orf44, C8orf48, C8orf58, C8orf74, C8orf76, C8orf88, C8orf90, C9, C9orf153, C9orf163, C9orf43, C9orf72, C9orf78, C9orf85, CA11,
CA12, CA13, CA2, CA4, CA5B, CA5BP1, CA6, CA8, CA9, CAAP1, CAB39, CAB39L, CABCOCO1, CABIN1, CABLES1, CABLES2, CABP1, CABP1-DT, CABP4, CACFD1, CACHD1, CACNA1A, CACNA1B, CACNA1E, CACNA1G,
CACNA1G-AS1, CACNA1H, CACNA2D1, CACNA2D4, CACNB1, CACNB2, CACNB3, CACNB4, CACNG2, CACNG4, CACNG7, CACTIN, CACTIN-AS1, CACUL1, CACYBP, CAD, CADM1, CADM4, CADPS, CAGE1, CALB1, CALB2, CALCOCO1, CALCOCO2, CALCR,
CALD1, CALHM2, CALHM6, CALM1, CALM2, CALM3, CALML4, CALML5, CALN1, CALR, CALR3, CALU, CALY, CAMK1, CAMK1D, CAMK1G, CAMK2A, CAMK2D, CAMK2G, CAMK2N1, CAMK2N2, CAMK4, CAMKK1, CAMKK2, CAMKMT,
CAMLG, CAMSAP1, CAMSAP2, CAMSAP3, CAMTA1, CAMTA2, CAND1, CAND2, CANT1, CANX, CAP1, CAP1P2, CAP2, CAPG, CAPN1, CAPN1-AS1, CAPN10, CAPN10-DT, CAPN12, CAPN14, CAPN15, CAPN2, CAPN3, CAPN5, CAPN7,
CAPN8, CAPN9-AS1, CAPNS1, CAPRIN1, CAPRIN2, CAPS2, CAPZA1, CAPZA2, CARD10, CARD11, CARD11-AS1, CARD14, CARD19, CARD6, CARD8, CARD8-AS1, CARD9, CARHSP1, CARHSP1-DT, CARMIL1, CARMIL2, CARS1, CARS1-AS1, CARS2, CARTPT,
CASC18, CASC2, CASC3, CASC8, CASD1, CASK, CASKIN1, CASKIN2, CASP2, CASP3, CASP6, CASP7, CASP8, CASP9, CAST, CASTOR3P, CASZ1, CATSPER2P1, CATSPER4, CATSPERD, CATSPERQ, CAV1, CAV2, CAV2-DT, CAV3,
CBFA2T2, CBFA2T3, CBFB, CBLB, CBLL1, CBLL1-AS1, CBLN1, CBLN3, CBR1, CBR3-AS1, CBX1, CBX2, CBX3, CBX3P2, CBX4, CBX5, CBX7, CBX8, CBY1, CC2D1A, CC2D1B, CC2D2B, CCAR1, CCAR2, CCBE1,
CCDC102A, CCDC102B, CCDC106, CCDC107, CCDC110, CCDC112, CCDC116, CCDC117, CCDC12, CCDC121, CCDC124, CCDC125, CCDC126, CCDC127, CCDC13, CCDC136, CCDC137, CCDC138, CCDC141, CCDC142, CCDC144A, CCDC144CP, CCDC146, CCDC146-AS1, CCDC148,
CCDC15, CCDC150, CCDC154, CCDC157, CCDC159, CCDC162P, CCDC17, CCDC171, CCDC174, CCDC175, CCDC177, CCDC178, CCDC18, CCDC181, CCDC183-AS1, CCDC184, CCDC186, CCDC191, CCDC192, CCDC194, CCDC22, CCDC24, CCDC25, CCDC27, CCDC28B,
CCDC3, CCDC33, CCDC33-AS1, CCDC34, CCDC38, CCDC40, CCDC43, CCDC47, CCDC50, CCDC51, CCDC57, CCDC59, CCDC6, CCDC61, CCDC66, CCDC68, CCDC69, CCDC7, CCDC71, CCDC77, CCDC80, CCDC81, CCDC82, CCDC83, CCDC85A,
CCDC85B, CCDC85C, CCDC86, CCDC86P2, CCDC87, CCDC88A, CCDC88B, CCDC88C, CCDC88C-DT, CCDC9, CCDC90B, CCDC91, CCDC92, CCDC92B, CCDC93, CCDC97, CCDC9B, CCER1, CCHCR1, CCK, CCKBR, CCL18, CCL19, CCL20, CCL22,
CCL23, CCL24, CCL25, CCL26, CCL3, CCL3-AS1, CCL5, CCL5-AS1, CCM2, CCN2, CCN5, CCNB1, CCNB1IP1, CCNC, CCND1, CCND2, CCND3, CCND3P2, CCNDBP1, CCNE1, CCNE2, CCNF, CCNG2, CCNI, CCNI2,
CCNJ, CCNJL, CCNK, CCNL1, CCNL2, CCNT1, CCNT2, CCNY, CCNYL1, CCNYL2, CCP110, CCPG1, CCR3, CCR5AS, CCR9, CCRL2, CCS, CCSAP, CCSER2, CCT2, CCT3, CCT4, CCT5, CCT6A, CCT6B,
CCT6P1, CCT6P2, CCT6P3, CCT7, CCT8, CD101-AS1, CD109, CD151, CD164, CD180, CD200, CD207, CD22, CD226, CD24, CD24P5, CD27-AS1, CD274, CD276, CD2AP, CD300LD, CD300LG, CD302, CD320, CD33,
CD37, CD3G, CD40, CD44, CD44-DT, CD46, CD47, CD52, CD53, CD58, CD59, CD63, CD72, CD80, CD81, CD81-AS1, CD83, CD8A, CD99, CD99L2, CDA, CDADC1, CDAN1, CDC123, CDC14A,
CDC14B, CDC20, CDC20-DT, CDC20B, CDC25A, CDC25B, CDC25C, CDC26, CDC27, CDC34, CDC37, CDC37L1, CDC37L1-DT, CDC40, CDC42, CDC42BPA, CDC42BPB, CDC42BPG, CDC42EP1, CDC42EP2, CDC42EP3, CDC42EP5, CDC42SE1, CDC42SE2, CDC45,
CDC50A, CDC5L, CDC6, CDC73, CDCA2, CDCA3, CDCA7L, CDCA7P1, CDCA8, CDCP1, CDH10, CDH15, CDH18, CDH2, CDH20, CDH22, CDH23, CDH24, CDH26, CDH3, CDH7, CDH8, CDHR1, CDHR2, CDHR3,
CDHR4, CDHR5, CDIN1, CDIP1, CDIPT, CDIPTOSP, CDK1, CDK10, CDK11A, CDK11B, CDK12, CDK13, CDK14, CDK16, CDK17, CDK18, CDK19, CDK2, CDK20, CDK2AP1, CDK3, CDK4, CDK5, CDK5R1, CDK5RAP1,
CDK5RAP2, CDK5RAP3, CDK6, CDK7, CDK8, CDK9, CDKAL1, CDKL3, CDKN1A, CDKN1B, CDKN2A, CDKN2AIP, CDKN2C, CDNF, CDO1, CDON, CDPF1, CDR2, CDR2-DT, CDRT15P3, CDRT4, CDRT8, CDS1, CDS2, CDV3,
CDYL, CDYL-AS1, CDYL2, CEACAM1, CEACAM16-AS1, CEACAM19, CEACAM21, CEACAM3, CEACAM4, CEACAM5, CEACAM6, CEACAM7, CEBPA-DT, CEBPB-AS1, CEBPG, CEBPZ, CECR2, CELA1, CELF1, CELF2, CELF2-AS2, CELF3, CELF4, CELF5, CELF6,
CELSR2, CELSR3, CEMIP, CEMIP2, CEMP1, CENATAC, CEND1, CENPBD1P, CENPC, CENPF, CENPH, CENPK, CENPL, CENPN, CENPO, CENPP, CENPQ, CENPT, CENPU, CENPV, CENPW, CENPX, CEP104, CEP112, CEP120,
CEP126, CEP128, CEP135, CEP152, CEP162, CEP164, CEP170, CEP170B, CEP19, CEP192, CEP20, CEP250, CEP295, CEP350, CEP43, CEP44, CEP57L1, CEP63, CEP68, CEP70, CEP76, CEP78, CEP83, CEP83-DT, CEP85,
CEP85L, CEP89, CEP95, CEPT1, CERCAM, CERK, CERKL, CEROX1, CERS4, CERS5, CERT1, CES2, CES3, CES5A, CETN1, CETN2, CETN3, CETN3-AS1, CETP, CFAP119, CFAP126, CFAP157, CFAP184, CFAP20, CFAP206,
CFAP20DC-AS1, CFAP210, CFAP221, CFAP251, CFAP263, CFAP276, CFAP298, CFAP298-TCP10L, CFAP300, CFAP36, CFAP410, CFAP418, CFAP418-AS1, CFAP43, CFAP45, CFAP46, CFAP52, CFAP54, CFAP57, CFAP58, CFAP58-DT, CFAP61, CFAP65, CFAP68, CFAP69,
CFAP73, CFAP74, CFAP77, CFAP90, CFAP96, CFAP97, CFAP99, CFB, CFD, CFDP1, CFHR4, CFI, CFL1, CFL1P1, CFLAR, CFLAR-AS1, CFTR, CGB1, CGB7, CGGBP1, CGN, CGRRF1, CHAC2, CHAF1A, CHAF1B,
CHAMP1, CHAT, CHCHD1, CHCHD2P1, CHCHD3, CHCHD4, CHCHD5, CHCHD6, CHCHD7, CHCT1, CHD1, CHD1L, CHD2, CHD3, CHD4, CHD5, CHD6, CHD7, CHD8, CHD9, CHD9NB, CHEK1, CHEK2, CHERP, CHFR,
CHGB, CHI3L2, CHIA, CHIC1, CHIC2, CHID1, CHILL1, CHIT1, CHKA, CHKB, CHKB-DT, CHL1, CHLSN, CHM, CHML, CHMP1A, CHMP2A, CHMP2B, CHMP3, CHMP4A, CHMP5, CHMP6, CHMP7, CHN1, CHN2,
CHP1, CHPF, CHPF2, CHPT1, CHRAC1, CHRD, CHRDL1, CHRDL2, CHRM3, CHRM3-AS1, CHRM3-AS2, CHRM4, CHRNA10, CHRNA2, CHRNA3, CHRNA4, CHRNA7, CHRNB1, CHRNB2, CHRNB4, CHRNE, CHRNG, CHROMR, CHST1, CHST10,
CHST11, CHST12, CHST13, CHST14, CHST15, CHST2, CHST3, CHST4, CHSY1, CHTF18, CHTF8, CHTOP, CHUK, CIAO2A, CIAO2B, CIAO3, CIAPIN1, CIART, CIB3, CIB4, CIBAR1, CIBAR1-DT, CIC, CIDEA, CIDECP1,
CIITA, CILK1, CILP2, CIMAP1C, CIMAP3, CIMIP2B, CIMIP2C, CIMIP6, CIP2A, CIPC, CIRBP, CIROZ, CIRSR, CISD1, CISD2, CISD3, CISH, CISTR, CIT, CITED1, CITED2, CIZ1, CKAP2, CKAP2-DT, CKAP2L,
CKAP4, CKAP5, CKB, CKLF, CKMT2, CKMT2-AS1, CKS2, CLASP1, CLASP2, CLASRP, CLBA1, CLCF1, CLCN2, CLCN3, CLCN5, CLCN7, CLDN11, CLDN12, CLDN14, CLDN14-AS1, CLDN16, CLDN2, CLDN3, CLDN4, CLDN5,
CLDN7, CLDN8, CLDN9, CLDND2, CLEC16A, CLEC1A, CLEC2D, CLEC2L, CLEC4OP, CLGN, CLHC1, CLIC1, CLIC4, CLIC5, CLINT1, CLIP1, CLIP2, CLIP3, CLIP4, CLK1, CLK2, CLK3, CLK4, CLMAT3, CLMP,
CLN3, CLN5, CLN6, CLN8, CLN8-AS1, CLNS1A, CLOCK, CLP1, CLPB, CLPP, CLPS, CLPSL1, CLPSL2, CLPTM1L, CLPX, CLRN1, CLRN3, CLSPN, CLSTN1, CLSTN2, CLSTN3, CLTA, CLTB, CLTC, CLTCL1,
CLU, CLUH, CLUHP3, CLUL1, CLVS1, CLXN, CMAHP, CMARR, CMBL, CMC1, CMC2, CMIP, CMKLR1, CMPK2, CMTM2, CMTM3, CMTM4, CMTM5, CMTM7, CMTR1, CMTR2, CNBD2, CNBP, CNDP1, CNDP2,
CNEP1R1, CNGA1, CNGA3, CNIH1, CNIH2, CNIH3, CNIH4, CNKSR1, CNN1, CNN2, CNN3, CNNM3, CNNM4, CNOT1, CNOT11, CNOT12, CNOT2, CNOT4, CNOT8, CNOT9, CNP, CNPPD1, CNPY1, CNPY2, CNPY4,
CNR1, CNRIP1, CNST, CNTD1, CNTN2, CNTN4, CNTN5, CNTNAP2, CNTRL, CNTROB, COA1, COA3, COA4, COA5, COA6, COA6-AS1, COA8, COBL, COBLL1, COCH, COG1, COG2, COG3, COG5, COG7,
COG8, COIL, COL11A1, COL11A2P1, COL13A1, COL14A1, COL15A1, COL16A1, COL17A1, COL18A1, COL18A1-AS2, COL19A1, COL1A1, COL1A2, COL20A1, COL21A1, COL23A1, COL24A1, COL26A1, COL27A1, COL28A1, COL2A1, COL4A1, COL4A2, COL4A4,
COL4A5, COL4A6, COL5A1, COL6A1, COL6A2, COL6A3, COL6A4P1, COL7A1, COL8A1, COL9A2, COL9A3, COLCA1, COLEC11, COLEC12, COLGALT1, COLGALT2, COLQ, COMMD1, COMMD10, COMMD2, COMMD3, COMMD3-BMI1, COMMD4, COMMD5, COMMD7,
COMMD8, COMMD9, COMT, COP1, COPA, COPB1, COPB2, COPB2-DT, COPE, COPG1, COPG2, COPS2, COPS3, COPS4, COPS5, COPS6, COPS7A, COPS7B, COPS8, COPS8-DT, COPS9, COPZ1, COPZ2, COQ10A, COQ10B,
COQ4, COQ5, COQ6, COQ7, COQ7-DT, COQ8A, COQ9, CORIN, CORO1A, CORO1C, CORO2A, CORO6, CORO7, CORO7-PAM16, COSMOC, COTL1, COX10, COX11, COX14, COX15, COX16, COX20, COX5A, COX5B, COX5BP2,
COX5BP8, COX6A1, COX6B1, COX6B1P6, COX6B2, COX6C, COX6CP18, COX7A2, COX7A2L, COX7CP4, COX8A, COX8CP1, COXFA4, COXFA4L2, CPA1, CPA6, CPAMD8, CPAP, CPB1, CPD, CPE, CPEB1, CPEB2, CPEB2-DT, CPEB3,
CPEB4, CPED1, CPLANE1, CPLANE2, CPLX1, CPLX2, CPM, CPN2, CPNE1, CPNE2, CPNE3, CPNE4, CPNE8, CPOX, CPSF1, CPSF3, CPSF4, CPSF6, CPSF7, CPT1A, CPT1B, CPT1C, CPT2, CPTP, CPVL,
CPXCR1, CR1L, CR2, CRACD, CRACR2B, CRADD, CRADD-AS1, CRAMP1, CRAT, CRB1, CRBN, CRCP, CREB1, CREB3, CREB3L1, CREB3L2, CREB3L4, CREB5, CREBBP, CREBRF, CREBZF, CRELD1, CRELD2, CREM, CRHBP,
CRIM1, CRIM1-DT, CRIP1, CRIP2, CRIP3, CRIPT, CRIPTO, CRISPLD1, CRK, CRKL, CRLF1, CRLF3, CRLS1, CRMP1, CRNKL1, CROCC, CROCC2, CROCCP2, CROCCP3, CRPPA, CRTAC1, CRTAP, CRTC1, CRTC2, CRTC3,
CRTC3-AS1, CRY1, CRYAB, CRYBA1, CRYBG1, CRYBG2, CRYBG3, CRYGEP, CRYGN, CRYL1, CRYM, CRYZ, CRYZL1, CRYZL2P, CS, CSAD, CSAG1, CSE1L-DT, CSF1, CSF1R, CSF2RA, CSF3R, CSGALNACT1, CSGALNACT2, CSGALNACT2-DT,
CSGALNACT2P1, CSHL1, CSK, CSKMT, CSMD2, CSMD3, CSNK1A1, CSNK1D, CSNK1E, CSNK1G1, CSNK1G2, CSNK1G2-AS1, CSNK1G3, CSNK2A1, CSNK2A2, CSNK2B, CSPG4, CSPP1, CSRNP1, CSRNP2, CSRNP3, CSRP1, CSRP2, CSRP3, CST1,
CST2, CST4, CST5, CST6, CST9, CSTBP1, CSTF1, CSTF2, CSTF3, CSTF3-DT, CSTP2, CSTPP1, CT62, CT66, CT69, CT75, CTAGE13P, CTBP1, CTBP1-AS, CTBP2, CTBS, CTC1, CTCFL, CTDNEP1, CTDSP1,
CTDSP2, CTDSPL, CTDSPL2, CTF1, CTH, CTHRC1, CTIF, CTLA4, CTNNA1, CTNNA2, CTNNAL1, CTNNB1, CTNNBIP1, CTNND1, CTNND2, CTNS, CTPS1, CTPS2, CTR9, CTSA, CTSB, CTSC, CTSD, CTSG, CTSH,
CTSK, CTSL, CTSV, CTSW, CTTN, CTTNBP2, CTTNBP2NL, CTU2, CTXN1, CTXN2, CUEDC1, CUEDC2, CUL1, CUL2, CUL3, CUL4A, CUL4B, CUL5, CUL7, CUL9, CUTC, CUX1, CUX2, CUZD1, CWC25,
CWC27, CWF19L1, CWF19L2, CXCL11, CXCL12, CXCL16, CXCL2, CXCL3, CXCR2, CXCR4, CXorf38, CXorf58, CXXC1, CXXC4, CXXC4-AS1, CXXC5, CYB561, CYB561A3, CYB561D1, CYB561D2, CYB5B, CYB5D1, CYB5D2, CYB5R1, CYB5R3,
CYB5R5, CYBA, CYBC1, CYC1, CYCS, CYFIP1, CYFIP2, CYLD-AS2, CYMP, CYP17A1, CYP19A1, CYP1A1, CYP1B1, CYP1B1-AS1, CYP20A1, CYP24A1, CYP26A1, CYP27A1, CYP27B1, CYP27C1, CYP2E1, CYP2R1, CYP2T1P, CYP2U1, CYP2W1,
CYP39A1, CYP3A5, CYP4A11, CYP4A22, CYP4F12, CYP4F2, CYP4F22, CYP4F3, CYP4F36P, CYP4F8, CYP51A1, CYP51A1-AS1, CYREN, CYRIB, CYSRT1, CYTH1, CYTH2, CYTIP, CYYR1-AS1, CZIB, CZIB-DT, DAAM1, DAB1, DAB2, DAB2IP,
DACH1, DACT1, DACT3, DACT3-AS1, DAD1, DAG1, DAGLA, DALRD3, DAO, DAP, DAP-DT, DAP3, DAPK1, DAPK2, DAPK3, DAPP1, DARS1-AS1, DARS2, DAXX, DAZAP1, DAZL, DBF4, DBH, DBI, DBN1,
DBNDD1, DBNDD2, DBNL, DBP, DBR1, DBT, DBX1, DBX2, DCAF11, DCAF12, DCAF13, DCAF15, DCAF16, DCAF17, DCAF4, DCAF5, DCAF6, DCAF7, DCAF8, DCAF8-DT, DCAKD, DCBLD1, DCBLD2, DCDC1, DCDC2,
DCHS2, DCK, DCLK1, DCLK2, DCLK3, DCLRE1B, DCLRE1C, DCP1A, DCP1B, DCP2, DCPH1, DCST2, DCSTAMP, DCTD, DCTN1, DCTN1-AS1, DCTN2, DCTN4, DCTN5, DCTN6, DCTPP1, DCUN1D1, DCUN1D2, DCUN1D3, DCUN1D4,
DCUN1D5, DDAH2, DDB1, DDB2, DDC, DDERMMAL, DDHD1, DDHD2, DDI2, DDIAS, DDIT4, DDIT4-AS1, DDO, DDOST, DDR1, DDRGK1, DDX1, DDX10, DDX11, DDX11-AS1, DDX17, DDX18, DDX19A, DDX19A-DT, DDX19B,
DDX20, DDX21, DDX23, DDX24, DDX27, DDX39A, DDX39B, DDX39B-AS1, DDX3X, DDX4, DDX41, DDX42, DDX49, DDX5, DDX50, DDX51, DDX54, DDX55, DDX56, DDX59, DDX59-AS1, DDX6, DDX60L, DEAF1, DECR1,
DECR2, DEDD, DEDD2, DEF6, DEF8, DEFB1, DEFB128, DEGS1, DEGS2, DELE1, DEMA1, DENND10, DENND11, DENND1A, DENND1B, DENND1C, DENND2A, DENND2B, DENND2C, DENND3, DENND4A, DENND4B, DENND4C, DENND5A, DENND5B,
DENND5B-AS1, DENND6B, DENR, DEPDC1B, DEPDC4, DEPDC5, DEPDC7, DEPP1, DERA, DERL1, DERL2, DERL3, DESI2, DET1, DEUP1, DFFA, DFFB, DGAT1, DGAT2, DGAT2L7P, DGCR11, DGCR2, DGCR5-1, DGCR8, DGKA,
DGKB, DGKD, DGKE, DGKG, DGKH, DGKQ, DGKZ, DGLUCY, DGUOK, DGUOK-AS1, DHCR7-DT, DHDDS, DHDH, DHFR, DHH, DHH-AS1, DHODH, DHPS, DHRS1, DHRS11, DHRS12, DHRS3, DHRS4, DHRS4-AS1, DHRS7,
DHRS7B, DHRS9, DHTKD1, DHX15, DHX30, DHX32, DHX33, DHX36, DHX37, DHX38, DHX40, DHX58, DHX9, DIABLO, DIAPH1, DIAPH1-AS1, DIAPH2-AS1, DIAPH3, DICER1, DIDO1, DIO1, DIP2A, DIPK1A, DIPK1B, DIPK2A,
DIRAS2, DIRAS3, DIRC3, DIS3, DIS3L, DIS3L-AS1, DIS3L2, DISC1, DISP1, DISP2, DISP3, DIXDC1, DKC1, DKFZP434A062, DKK1, DKK3, DLAT, DLC1, DLD, DLEC1, DLEC1P1, DLEU1-AS1, DLEU2, DLG1, DLG2,
DLG3, DLG4, DLG5, DLGAP1-AS4, DLGAP1-AS6, DLGAP4, DLGAP4-AS1, DLGAP5, DLK1, DLK2, DLL1, DLL4, DLST, DLX1, DLX3, DLX4, DLX5, DLX6, DMAC2, DMAC2L, DMAP1, DMBX1, DMC1, DMD, DMGDH,
DMKN, DMPK, DMRT1, DMRT3, DMRTB1, DMTF1, DMTF1-AS1, DMWD, DMXL1, DMXL2, DNA2, DNAAF1, DNAAF11, DNAAF11P1, DNAAF19, DNAAF2, DNAAF3, DNAAF3-AS1, DNAAF4, DNAAF4-CCPG1, DNAAF6, DNAAF8, DNAAF9, DNAH11, DNAH12,
DNAH3, DNAH7, DNAH8, DNAH9, DNAI4, DNAJA1, DNAJA2, DNAJA2-DT, DNAJA3, DNAJA4, DNAJB1, DNAJB11, DNAJB12, DNAJB13, DNAJB14, DNAJB2, DNAJB3, DNAJB4, DNAJB5, DNAJB5-DT, DNAJB6, DNAJB9, DNAJC1, DNAJC10, DNAJC11,
DNAJC12, DNAJC13, DNAJC14, DNAJC16, DNAJC17, DNAJC18, DNAJC19, DNAJC19P2, DNAJC19P4, DNAJC2, DNAJC21, DNAJC22, DNAJC24, DNAJC25, DNAJC25-GNG10, DNAJC28, DNAJC3-DT, DNAJC30, DNAJC5, DNAJC5G, DNAJC6, DNAJC7, DNAJC8, DNAJC9-AS1, DNALI1,
DNASE1, DNASE2, DNER, DNHD1, DNLZ, DNM1, DNM1L, DNM2, DNM3, DNMBP, DNMBP-AS1, DNMT1, DNMT3A, DNPEP, DNPH1, DNTTIP1, DNTTIP2, DOC2A, DOCK1, DOCK11, DOCK2, DOCK4, DOCK6, DOCK7, DOCK7-DT,
DOCK8, DOCK9, DOHH, DOK1, DOK4, DOK7, DOLK, DOLPP1, DONSON, DOP1A, DOP1B, DOT1L, DPAGT1, DPCD, DPEP1, DPF1, DPF2, DPF3, DPH1, DPH2, DPH3, DPH3P2, DPH5, DPH6-DT, DPH7,
DPM1, DPM2, DPM3, DPP3, DPP4, DPP6, DPP7, DPP8, DPP9, DPPA3P6, DPY19L1, DPY19L2P1, DPY19L2P2, DPY19L2P3, DPY19L3, DPY19L4, DPY30, DPYD-AS1, DPYS, DPYSL2, DPYSL3, DPYSL4, DR1, DRAM1, DRAM2,
DRAP1, DRC10, DRC12, DRC3, DRC4, DRC5, DRC7, DRC8, DRC9, DRD3, DRG2, DROSHA, DSC1, DSC2, DSCAM, DSCAML1, DSCR10, DSCR4, DSCR8, DSCR9, DSE, DSEL, DSEL-AS1, DSG1, DSG2,
DSN1, DSP-AS1, DSPP, DST, DSTN, DSTYK, DTD1, DTHD1, DTL, DTNA, DTNB, DTNBP1, DTWD1, DTWD2, DTX1, DTX2, DTX3, DTX3L, DTX4, DUOX1, DUS2, DUS3L, DUS4L, DUSP11, DUSP13B,
DUSP14, DUSP16, DUSP22, DUSP29, DUSP4, DUSP5, DUSP6, DUSP7, DUSP8, DUSP9, DUT, DUTP6, DUX4L16, DUX4L17, DUX4L18, DUX4L34, DVL1, DVL2, DVL3, DXO, DYDC1, DYDC2, DYM, DYNAPP2, DYNC1H1,
DYNC1I1, DYNC1I2, DYNC1LI1, DYNC1LI2-DT, DYNC2H1, DYNC2I1, DYNC2I2, DYNLL1, DYNLL2, DYNLL2-DT, DYNLRB2, DYNLT2, DYNLT2B, DYNLT3, DYNLT4, DYRK1A, DYRK1B, DYRK2, DYRK3, DYRK3-AS1, DYRK4, DYSF, DZANK1, DZIP1, DZIP1L,
DZIP3, E2F1, E2F3-IT1, E2F4, E2F5, E2F6, E2F7, E4F1, EAF1, EAF2, EARS2, EBAG9, EBF1, EBF3, EBF4, EBI3, EBLN3P, EBNA1BP2, ECD, ECE1, ECE2, ECH1, ECHDC1, ECHDC2, ECI1,
ECI2, ECI2-DT, ECM1, ECPAS, ECRG4, ECSCR, ECSIT, ECT2, EDA2R, EDAR, EDC3, EDC4, EDDM3A, EDEM1, EDEM3, EDF1, EDIL3, EDIL3-DT, EDN1, EDN2, EDNRA, EDNRB, EDRF1-DT, EEA1, EED,
EEF1A1, EEF1A1P23, EEF1A1P42, EEF1AKMT2, EEF1AKMT3, EEF1B2, EEF1D, EEF1E1, EEF1G, EEF1GP3, EEF2, EEFSEC, EEIG1, EEIG2, EEPD1, EFCAB10, EFCAB10-AS1, EFCAB11, EFCAB12, EFCAB13, EFCAB14, EFCAB14-AS1, EFCAB5, EFCAB7, EFCC1,
EFEMP1, EFEMP2, EFHB, EFHC1, EFHD1, EFNA1, EFNA3, EFNA5, EFNB1, EFNB3, EFTUD2, EGF, EGFL8, EGFLAM, EGFLAM-AS2, EGFR, EGLN1, EGLN2, EGLN3, EGR1, EGR2, EGR4, EHBP1, EHBP1-AS1, EHBP1L1,
EHD1, EHD2, EHD3, EHD4, EHHADH, EHMT1, EI24, EID1, EIF1, EIF1AD, EIF1B, EIF2A, EIF2AK1, EIF2AK3, EIF2AK3-AS1, EIF2AK3-DT, EIF2AK4, EIF2AP4, EIF2B1, EIF2B2, EIF2B3, EIF2B4, EIF2B5, EIF2D, EIF2S1,
EIF2S2, EIF2S3, EIF3D, EIF3E, EIF3F, EIF3G, EIF3H, EIF3I, EIF3IP2, EIF3J-DT, EIF3K, EIF3KP1, EIF3L, EIF3M, EIF4A2, EIF4A3, EIF4B, EIF4BP4, EIF4E, EIF4E1B, EIF4E2, EIF4E3, EIF4EBP1, EIF4EBP2, EIF4EBP3,
EIF4ENIF1, EIF4G2, EIF4G3, EIF4H, EIF5, EIF5A, EIF5AL1, EIF5B, EIF6, EIPR1, ELAC1, ELAC2, ELANE, ELAPOR1, ELAPOR2, ELAVL1, ELAVL2, ELAVL4, ELF1, ELF3, ELF4, ELFN1, ELFN1-AS1, ELFN2, ELK3,
ELK4, ELL, ELL2, ELL3, ELMO1, ELMO2, ELMO3, ELMOD1, ELMOD3, ELN, ELOA, ELOA-AS1, ELOB, ELOC, ELOF1, ELOVL1, ELOVL2, ELOVL2-AS1, ELOVL3, ELOVL6, ELOVL7, ELP1, ELP2, ELP3, ELP4,
ELP5, ELP6, ELSPBP1, EMBP1, EMC1, EMC1-AS1, EMC10, EMC2, EMC3, EMC4, EMC6, EMC7, EMC9, EME1, EMG1, EMG1-1, EMID1, EMILIN1, EMILIN2, EMILIN3, EML2, EML5, EML6, EMP2, EMP3,
EMSY, EMSY-DT, EMX1, EMX2, EMX2OS, EN1, EN2, EN2-DT, ENAH, ENC1, ENDOG, ENDOV, ENG, ENKD1, ENKUR, ENO1, ENO1-AS1, ENO2, ENO3, ENOSF1, ENOX2, ENPEP, ENPP2, ENPP3, ENPP4,
ENPP7, ENSA, ENSG00000004866, ENSG00000064489, ENSG00000105793, ENSG00000105889, ENSG00000111780, ENSG00000111850, ENSG00000112541, ENSG00000115239, ENSG00000116957, ENSG00000119812, ENSG00000120341, ENSG00000120709, ENSG00000124224, ENSG00000124593, ENSG00000126861, ENSG00000130703, ENSG00000132204, ENSG00000133961, ENSG00000137843, ENSG00000139323, ENSG00000140650, ENSG00000141979, ENSG00000144455,
ENSG00000145391, ENSG00000145979, ENSG00000146147, ENSG00000148362, ENSG00000151067, ENSG00000151327, ENSG00000152926, ENSG00000154874, ENSG00000156273, ENSG00000158169, ENSG00000158747, ENSG00000159216, ENSG00000159239, ENSG00000159712, ENSG00000163156, ENSG00000163602, ENSG00000164053, ENSG00000164393, ENSG00000166272, ENSG00000166848, ENSG00000167459, ENSG00000167807, ENSG00000168852, ENSG00000169075, ENSG00000170919,
ENSG00000171714, ENSG00000172974, ENSG00000174403, ENSG00000176007, ENSG00000176124, ENSG00000176222, ENSG00000176510, ENSG00000176700, ENSG00000176923, ENSG00000176998, ENSG00000177173, ENSG00000177337, ENSG00000177418, ENSG00000177738, ENSG00000177770, ENSG00000177822, ENSG00000178503, ENSG00000178836, ENSG00000178882, ENSG00000179038, ENSG00000179994, ENSG00000180071, ENSG00000180385, ENSG00000180581, ENSG00000181135,
ENSG00000181222, ENSG00000181355, ENSG00000181741, ENSG00000182057, ENSG00000182257, ENSG00000182351, ENSG00000182621, ENSG00000182722, ENSG00000182814, ENSG00000182912, ENSG00000183239, ENSG00000183308, ENSG00000183674, ENSG00000183981, ENSG00000184012, ENSG00000184220, ENSG00000184844, ENSG00000186184, ENSG00000186301, ENSG00000186369, ENSG00000186448, ENSG00000186854, ENSG00000188002, ENSG00000188086, ENSG00000188185,
ENSG00000188280, ENSG00000188365, ENSG00000196266, ENSG00000196295, ENSG00000196433, ENSG00000196605, ENSG00000196951, ENSG00000197099, ENSG00000197536, ENSG00000197912, ENSG00000197943, ENSG00000198106, ENSG00000198211, ENSG00000198948, ENSG00000199730, ENSG00000200084, ENSG00000200708, ENSG00000201078, ENSG00000201458, ENSG00000201533, ENSG00000201931, ENSG00000202099, ENSG00000202344, ENSG00000202360, ENSG00000202415,
ENSG00000203307, ENSG00000203321, ENSG00000203616, ENSG00000203706, ENSG00000203709, ENSG00000203761, ENSG00000203804, ENSG00000204003, ENSG00000204055, ENSG00000204060, ENSG00000204110, ENSG00000204121, ENSG00000204188, ENSG00000204422, ENSG00000204685, ENSG00000204709, ENSG00000204860, ENSG00000205361, ENSG00000205424, ENSG00000205464, ENSG00000205534, ENSG00000205622, ENSG00000205794, ENSG00000205822, ENSG00000205971,
ENSG00000206090, ENSG00000206120, ENSG00000206145, ENSG00000206417, ENSG00000206549, ENSG00000206828, ENSG00000207922, ENSG00000211513, ENSG00000211673, ENSG00000211674, ENSG00000211682, ENSG00000212127, ENSG00000212978, ENSG00000213018, ENSG00000213076, ENSG00000213078, ENSG00000213126, ENSG00000213160, ENSG00000213172, ENSG00000213174, ENSG00000213184, ENSG00000213204, ENSG00000213209, ENSG00000213228, ENSG00000213239,
ENSG00000213297, ENSG00000213383, ENSG00000213433, ENSG00000213440, ENSG00000213525, ENSG00000213530, ENSG00000213549, ENSG00000213560, ENSG00000213606, ENSG00000213653, ENSG00000213735, ENSG00000213956, ENSG00000213981, ENSG00000213985, ENSG00000214018, ENSG00000214027, ENSG00000214051, ENSG00000214077, ENSG00000214106, ENSG00000214145, ENSG00000214178, ENSG00000214289, ENSG00000214321, ENSG00000214369, ENSG00000214439,
ENSG00000214460, ENSG00000214559, ENSG00000214646, ENSG00000214657, ENSG00000214659, ENSG00000214796, ENSG00000214812, ENSG00000214875, ENSG00000214881, ENSG00000214900, ENSG00000214976, ENSG00000214999, ENSG00000215007, ENSG00000215023, ENSG00000215034, ENSG00000215067, ENSG00000215154, ENSG00000215158, ENSG00000215177, ENSG00000215184, ENSG00000215311, ENSG00000215317, ENSG00000215380, ENSG00000215381, ENSG00000215418,
ENSG00000215440, ENSG00000215447, ENSG00000215452, ENSG00000215464, ENSG00000215477, ENSG00000215483, ENSG00000215493, ENSG00000215571, ENSG00000215838, ENSG00000215873, ENSG00000215878, ENSG00000216439, ENSG00000216523, ENSG00000216560, ENSG00000216657, ENSG00000216723, ENSG00000216775, ENSG00000217004, ENSG00000217027, ENSG00000217447, ENSG00000217566, ENSG00000217653, ENSG00000217783, ENSG00000217801, ENSG00000217835,
ENSG00000217862, ENSG00000218018, ENSG00000218048, ENSG00000218173, ENSG00000218283, ENSG00000218418, ENSG00000218574, ENSG00000218586, ENSG00000218732, ENSG00000218834, ENSG00000219088, ENSG00000219273, ENSG00000219294, ENSG00000219375, ENSG00000219682, ENSG00000219891, ENSG00000219993, ENSG00000220125, ENSG00000220267, ENSG00000220378, ENSG00000220412, ENSG00000221879, ENSG00000222024, ENSG00000222439, ENSG00000222460,
ENSG00000222496, ENSG00000222589, ENSG00000223012, ENSG00000223313, ENSG00000223377, ENSG00000223398, ENSG00000223419, ENSG00000223429, ENSG00000223473, ENSG00000223475, ENSG00000223488, ENSG00000223503, ENSG00000223528, ENSG00000223538, ENSG00000223575, ENSG00000223595, ENSG00000223635, ENSG00000223653, ENSG00000223679, ENSG00000223725, ENSG00000223745, ENSG00000223749, ENSG00000223791, ENSG00000223797, ENSG00000223813,
ENSG00000223841, ENSG00000223896, ENSG00000223946, ENSG00000223962, ENSG00000223982, ENSG00000223986, ENSG00000223993, ENSG00000224007, ENSG00000224032, ENSG00000224040, ENSG00000224043, ENSG00000224063, ENSG00000224078, ENSG00000224080, ENSG00000224086, ENSG00000224110, ENSG00000224144, ENSG00000224157, ENSG00000224162, ENSG00000224167, ENSG00000224195, ENSG00000224222, ENSG00000224277, ENSG00000224311, ENSG00000224318,
ENSG00000224321, ENSG00000224358, ENSG00000224366, ENSG00000224388, ENSG00000224412, ENSG00000224418, ENSG00000224431, ENSG00000224436, ENSG00000224447, ENSG00000224452, ENSG00000224459, ENSG00000224465, ENSG00000224466, ENSG00000224467, ENSG00000224486, ENSG00000224493, ENSG00000224505, ENSG00000224535, ENSG00000224543, ENSG00000224553, ENSG00000224579, ENSG00000224594, ENSG00000224602, ENSG00000224614, ENSG00000224616,
ENSG00000224637, ENSG00000224664, ENSG00000224700, ENSG00000224713, ENSG00000224727, ENSG00000224730, ENSG00000224786, ENSG00000224816, ENSG00000224822, ENSG00000224825, ENSG00000224836, ENSG00000224851, ENSG00000224888, ENSG00000224897, ENSG00000224911, ENSG00000224920, ENSG00000224933, ENSG00000224988, ENSG00000225011, ENSG00000225026, ENSG00000225028, ENSG00000225039, ENSG00000225046, ENSG00000225078, ENSG00000225094,
ENSG00000225098, ENSG00000225122, ENSG00000225123, ENSG00000225138, ENSG00000225156, ENSG00000225173, ENSG00000225205, ENSG00000225216, ENSG00000225234, ENSG00000225259, ENSG00000225264, ENSG00000225293, ENSG00000225350, ENSG00000225358, ENSG00000225365, ENSG00000225398, ENSG00000225401, ENSG00000225402, ENSG00000225407, ENSG00000225422, ENSG00000225427, ENSG00000225446, ENSG00000225505, ENSG00000225506, ENSG00000225511,
ENSG00000225536, ENSG00000225558, ENSG00000225642, ENSG00000225675, ENSG00000225711, ENSG00000225720, ENSG00000225727, ENSG00000225728, ENSG00000225741, ENSG00000225746, ENSG00000225806, ENSG00000225827, ENSG00000225850, ENSG00000225864, ENSG00000225914, ENSG00000225925, ENSG00000225931, ENSG00000225938, ENSG00000225949, ENSG00000225969, ENSG00000225975, ENSG00000225979, ENSG00000225990, ENSG00000226036, ENSG00000226040,
ENSG00000226048, ENSG00000226067, ENSG00000226072, ENSG00000226074, ENSG00000226085, ENSG00000226166, ENSG00000226191, ENSG00000226200, ENSG00000226211, ENSG00000226212, ENSG00000226239, ENSG00000226261, ENSG00000226284, ENSG00000226314, ENSG00000226340, ENSG00000226388, ENSG00000226390, ENSG00000226396, ENSG00000226419, ENSG00000226420, ENSG00000226427, ENSG00000226472, ENSG00000226477, ENSG00000226510, ENSG00000226553,
ENSG00000226564, ENSG00000226570, ENSG00000226580, ENSG00000226595, ENSG00000226659, ENSG00000226693, ENSG00000226747, ENSG00000226773, ENSG00000226803, ENSG00000226825, ENSG00000226843, ENSG00000226853, ENSG00000226864, ENSG00000226881, ENSG00000226900, ENSG00000226912, ENSG00000226933, ENSG00000226942, ENSG00000226944, ENSG00000226954, ENSG00000226987, ENSG00000227036, ENSG00000227038, ENSG00000227073, ENSG00000227096

Factor: ZNF263 (zinc finger protein 263)
